Gene set: PMC9649607-ACEL-21-e13716-s005.xlsx-S4F Dsb-2 DOWN-Unnamed 28
Species: Homo sapiens
Database: Enrichr library Rummagene signatures
Study: PMC9649607
Set type: gene sets mined from supplementary tables of open-access papers
Resource: https://rummagene.com/

Labelled down (95):
- HRNR (hornerin)
- PTCHD4 (patched domain containing 4)
- TRIM72 (tripartite motif containing 72)
- ADIPOQ (adiponectin, C1Q and collagen domain containing)
- H2BC18 (H2B clustered histone 18)
- TRIM52 (tripartite motif containing 52)
- TRIM36 (tripartite motif containing 36)
- KCTD5 (potassium channel tetramerization domain containing 5)
- H2BC26 (H2B clustered histone 26)
- TRIM64 (tripartite motif containing 64)
- KCTD2 (potassium channel tetramerization domain containing 2)
- NCOA5 (nuclear receptor coactivator 5)
- H2BC7 (H2B clustered histone 7)
- C1QTNF9 (C1q and TNF related 9)
- TRIML1 (tripartite motif family like 1)
- H2BC13 (H2B clustered histone 13)
- TRIM15 (tripartite motif containing 15)
- MARCO (macrophage receptor with collagenous structure)
- H2BW1 (H2B.W histone 1)
- PTCHD3 (patched domain containing 3 (gene/pseudogene))
- RNF39 (ring finger protein 39)
- H2BC10 (H2B clustered histone 10)
- TRIM68 (tripartite motif containing 68)
- TRIM51G (tripartite motif-containing 51G)
- H2BC4 (H2B clustered histone 4)
- TRIM43B (tripartite motif containing 43B)
- OTOL1 (otolin 1)
- RFPL2 (ret finger protein like 2)
- TRIM25 (tripartite motif containing 25)
- TUT4 (terminal uridylyl transferase 4)
- RFPL4AL1 (ret finger protein like 4A like 1)
- BSPRY (B-box and SPRY domain containing)
- TRIM35 (tripartite motif containing 35)
- TRIM38 (tripartite motif containing 38)
- TRIM60 (tripartite motif containing 60)
- TRIM51 (tripartite motif-containing 51)
- SP6 (Sp6 transcription factor)
- H2BC21 (H2B clustered histone 21)
- MEFV (MEFV innate immunity regulator, pyrin)
- TRIM50 (tripartite motif containing 50)
- H2BC11 (H2B clustered histone 11)
- SP5 (Sp5 transcription factor)
- TRIM11 (tripartite motif containing 11)
- FSD2 (fibronectin type III and SPRY domain containing 2)
- SP1 (Sp1 transcription factor)
- SP9 (Sp9 transcription factor)
- TRIM61 (tripartite motif containing 61)
- C1QTNF2 (C1q and TNF related 2)
- H2BC8 (H2B clustered histone 8)
- TRIM64B (tripartite motif containing 64B)
- TRIM26 (tripartite motif containing 26)
- FLG2 (filaggrin 2)
- C1QTNF9B (C1q and TNF related 9B)
- RFPL1 (ret finger protein like 1)
- SP7 (Sp7 transcription factor)
- SFTPD (surfactant protein D)
- TRIM65 (tripartite motif containing 65)
- TRIM77 (tripartite motif containing 77)
- TRIML2 (tripartite motif family like 2)
- TRIM49D1 (tripartite motif containing 49D1)
- TRIM64C (tripartite motif containing 64C)
- RFPL4B (ret finger protein like 4B)
- TRIM49 (tripartite motif containing 49)
- TRIM69 (tripartite motif containing 69)
- TRIM10 (tripartite motif containing 10)
- SP8 (Sp8 transcription factor)
- C1QTNF7 (C1q and TNF related 7)
- TRIM43 (tripartite motif containing 43)
- MID1 (midline 1)
- H2BC6 (H2B clustered histone 6)
- TRIM6 (tripartite motif containing 6)
- SP4 (Sp4 transcription factor)
- PTCHD1 (patched domain containing 1)
- TRIM34 (tripartite motif containing 34)
- RFPL4A (ret finger protein like 4A)
- TRIM58 (tripartite motif containing 58)
- H2BC5 (H2B clustered histone 5)
- SP2 (Sp2 transcription factor)
- SP3 (Sp3 transcription factor)
- RFPL3 (ret finger protein like 3)
- TRIM49D2 (tripartite motif containing 49D2)
- COLQ (collagen like tail subunit of asymmetric acetylcholinesterase)
- TRIM49C (tripartite motif containing 49C)
- TRIM39 (tripartite motif containing 39)
- TUT7 (terminal uridylyl transferase 7)
- TRIM62 (tripartite motif containing 62)
- TRIM31 (tripartite motif containing 31)
- TRIM49B (tripartite motif containing 49B)
- TRIM7 (tripartite motif containing 7)
- TRIM41 (tripartite motif containing 41)
- TRIM17 (tripartite motif containing 17)
- TRIM27 (tripartite motif containing 27)
- TRIM75 (tripartite motif containing 75)
- H2BC1 (H2B clustered histone 1)
- TRIM21 (tripartite motif containing 21)
